# cilium assembly

Organism: Bos taurus
Source: Gene Ontology annotations
Aspect: biological process
Evidence codes: IBA biological aspect of ancestor; IEA electronic annotation; ISS sequence or structural similarity

The assembly of a cilium, a specialized eukaryotic organelle that consists of a filiform extrusion of the cell surface. Each cilium is bounded by an extrusion of the cytoplasmic membrane, and contains a regular longitudinal array of microtubules, anchored basally in a centriole.

Genes annotated directly (2):
- B9D2 (B9 domain containing 2): involved in, IBA; ISS
- TEKT3 (tektin 3): involved in, ISS (results in morphogenesis of sperm flagellum); IBA; IEA

Genes annotated directly: involved in, IBA (28):
EHD4, TEKT4, CFAP161, POC1A, CDC14B, RILPL1, IQUB, PARVA, DCDC2, TEKT2, CFAP70, TEKT1, ATXN10, CCDC28B, KIF2B, CPAP, CPLANE1, IFT54, MAK, ELMOD1, WDR19, ELMOD3, RILP, BBS7, RILPL2,
FBXW8, KIF2A, IFT46

Genes annotated directly: involved in, IEA (65):
- ADAMTS20 (ADAM metallopeptidase with thrombospondin type 1 motif 20)
- ADAMTS9 (ADAM metallopeptidase with thrombospondin type 1 motif 9)
- AHI1 (Abelson helper integration site 1)
- ALPK1 (alpha kinase 1)
- AVIL (advillin)
- B9D1 (B9 domain containing 1)
- BBS1 (Bardet-Biedl syndrome 1)
- BBS2 (Bardet-Biedl syndrome 2)
- CC2D2A (coiled-coil and C2 domain containing 2A)
- CCDC15 (coiled-coil domain containing 15)
- CCDC57 (coiled-coil domain containing 57)
- CCNO (cyclin O)
- CEP164 (centrosomal protein 164)
- CEP250 (centrosomal protein 250)
- CEP290 (centrosomal protein 290)
- CEP70 (centrosomal protein 70)
- CEP83 (centrosomal protein 83)
- CEP89 (centrosomal protein 89)
- CFAP221 (cilia and flagella associated protein 221)
- CFAP298 (cilia and flagella associated protein 298)
- CFAP58 (cilia and flagella associated protein 58)
- DRC2 (dynein regulatory complex subunit 2)
- DYNC2I1 (dynein 2 intermediate chain 1)
- ERICH3 (glutamate rich 3)
- FAM161A (FAM161 centrosomal protein A)
- FHDC1 (FH2 domain containing 1)
- FOXJ1 (forkhead box J1)
- IFT122 (intraflagellar transport 122)
- IFT140 (intraflagellar transport 140)
- IFT172 (intraflagellar transport 172)
- IFT52 (intraflagellar transport 52)
- IFT56 (intraflagellar transport 56)
- IFT74 (intraflagellar transport 74)
- IFT81 (intraflagellar transport 81)
- IQCB1 (IQ motif containing B1)
- KCTD10 (potassium channel tetramerization domain containing 10)
- KIAA0586 (KIAA0586)
- KIAA0753 (KIAA0753)
- KIF27 (kinesin family member 27)
- KIF3B (kinesin family member 3B)
- LRRC45 (leucine rich repeat containing 45)
- MKS1 (MKS transition zone complex subunit 1)
- NPHP3 (nephrocystin 3)
- OCRL (OCRL inositol polyphosphate-5-phosphatase)
- PCM1 (pericentriolar material 1)
- POC1B (POC1 centriolar protein B)
- PRICKLE1 (prickle planar cell polarity protein 1)
- PTPN23 (protein tyrosine phosphatase non-receptor type 23)
- RAB23 (RAB23, member RAS oncogene family)
- RAB34 (RAB34, member RAS oncogene family)
- RABL2B (RAB, member of RAS oncogene family like 2B)
- RSPH4A (radial spoke head component 4A)
- RSPH6A (radial spoke head 6 homolog A)
- SPAG16 (sperm associated antigen 16)
- SSX2IP (SSX family member 2 interacting protein)
- STK36 (serine/threonine kinase 36)
- TCTN1 (tectonic family member 1)
- TCTN3 (tectonic family member 3)
- TMEM107 (transmembrane protein 107)
- TMEM67 (transmembrane protein 67)
- TTBK2 (tau tubulin kinase 2)
- TXNDC15 (thioredoxin domain containing 15)
- UBXN10 (UBX domain protein 10)
- WDR11 (WD repeat domain 11)
- YIF1B (Yip1 interacting factor homolog B, membrane trafficking protein)

Genes annotated directly: involved in, IEA; IBA (8):
TRAPPC14 WDR35 FBF1 BBIP1 BBS4 PTPDC1 MKKS CIBAR2

Genes annotated directly: involved in, IBA; IEA (8):
- TEKT5 (tektin 5)
- DZIP1L (DAZ interacting zinc finger protein 1 like)
- C2CD3 (C2 domain containing 3 centriole elongation regulator)
- CEP126 (centrosomal protein 126)
- DZIP1 (DAZ interacting zinc finger protein 1)
- IFT20 (intraflagellar transport 20)
- SCLT1 (sodium channel and clathrin linker 1)
- CEP162 (centrosomal protein 162)

Genes annotated directly: involved in, IEA; ISS (7):
- PLA2G3 (phospholipase A2 group III)
- TMEM216 (transmembrane protein 216)
- ATP6V1D (ATPase H+ transporting V1 subunit D)
- IFT43 (intraflagellar transport 43)
- DNAAF1 (dynein axonemal assembly factor 1)
- GSN (gelsolin)
- HOATZ (HOATZ cilia and flagella associated protein)

Genes annotated directly: involved in, IEA; ISS; IBA (8):
ARMC9 ASAP1 CEP41 CIBAR1 EHD1 FAM149B1 INTU TMEM138

Genes annotated directly: involved in, ISS (10):
ACTR3, ATP6V0D1, CFAP53, MACIR, MCIDAS, MICALL1, NDUFAF2, NME7, PLK4, SEPTIN7

Genes annotated directly: involved in, ISS; IEA (4):
- TMEM17 (transmembrane protein 17)
- CFAP20 (cilia and flagella associated protein 20)
- CEP19 (centrosomal protein 19)
- SNAP29 (synaptosome associated protein 29)

Genes annotated directly: involved in, ISS; IBA (7):
RAB8A, HYLS1, SNX10, RFX2, TMEM237, ARL3, SEPTIN2

Genes annotated directly: involved in, ISS; IBA; IEA (4):
- CFAP263 (cilia and flagella associated protein 263)
- TBC1D31 (TBC1 domain family member 31)
- ARL6 (ADP ribosylation factor like GTPase 6)
- TMEM231 (transmembrane protein 231)

Further genes annotated to more specific terms (89):
ARL13A, ARMC12, ARMC2, ASB14, CCDC13, CCDC146, CCDC181, CCDC39, CCDC40, CCDC63, CEP131, CFAP157, CFAP206, CFAP43, CFAP46, CFAP61, CFAP91, CFAP97D1, CLXN, CSNK1D, DAW1, DCX, DNAAF10, DNAAF11, DNAAF19,
DNAAF2, DNAAF3, DNAAF4, DNAAF5, DNAAF6, DNAAF8, DNAH1, DNAH12, DNAH2, DNAH3, DNAH7, DNAI1, DNAI2, DNAI4, DNAL1, DRC1, DRC4, DRC7, DRC9, DYNC2LI1, DYNLL1, ENKD1, FUZ, GK2, GORAB,
IFT57, IFT88, JHY, KCNQ1, KLC3, LRGUK, LRRC23, LRRC46, LRRC61, MEIG1, ODAD1, ODAD2, ODAD3, ODAD4, PFN4, PIERCE1, PIERCE2, RP1, RP1L1, RPGRIP1, RSPH1, RSPH9, SEH1L, SPACA9, SPAG17,
SPATA6, SPEF1, SPEF2, SPICE1, TMEM80, TPGS1, TTC12, TTC8, TTLL1, TTLL8, VDAC3, WDR44, ZMYND10, ZMYND12

Identifier: GO:0060271
Synonyms: ciliogenesis; cilium formation; microtubule-based flagellum assembly
Parent terms: is a cilium organization; is a organelle assembly; is a plasma membrane bounded cell projection assembly
Child terms with annotated genes: axoneme assembly (77); intraciliary transport involved in cilium assembly (6); motile cilium assembly (47); cytosolic ciliogenesis (2); trans-Golgi to periciliary membrane compartment transport (1); non-motile cilium assembly (23)
